Organism: Mus musculus
Source: singleCellBase
Tissue: Intestine

Markers, PMID 31848709 (3):
Apoe, Lyz2, Ms4a7

Cell type: Immune cells, Intestine
Papers: Macrophage-tumor cell interaction promotes ATRT progression and chemoresistance
